Relations of Homo sapiens KRT32 in MSigDB transcription factor motif sets, through Pathway Commons

KRT32 has its expression controlled by ATP12A; HNF1A; LEF1; LHX3; POU2F1; PRRX2; TCF4; VSX1.